Organism: Homo sapiens
Source: miEAA, miRTarBase mature

microRNAs (1):
hsa-miR-335-5p

microRNA set: TREH
